# nuclear ribonucleoprotein granule

Organism: Homo sapiens
Source: Gene Ontology annotations
Aspect: cellular component
Further genes annotated only to more specific terms: 467
Evidence codes: IEA electronic annotation

A ribonucleoprotein granule located in the nucleus.

Genes annotated directly (2):
- HSPA1B (heat shock protein family A (Hsp70) member 1B): located in, IEA
- HSPA1A (heat shock protein family A (Hsp70) member 1A): located in, IEA

Identifier: GO:0140168
Synonyms: nuclear RNP granule
Parent terms: is a nuclear body; is a ribonucleoprotein granule
Child terms with annotated genes: Cajal body (66); nuclear speck (409); histone locus body (5); paraspeckles (10); nuclear stress granule (8)
